# PIK3C2A

Organism: Homo sapiens
Source: miEAA, miRTarBase mature

microRNAs (33):
hsa-miR-6878-3p, hsa-miR-544a, hsa-miR-22-3p, hsa-miR-1224-3p, hsa-miR-520h, hsa-miR-4757-5p, hsa-miR-518a-5p, hsa-miR-378a-5p, hsa-miR-182-5p, hsa-miR-6813-3p, hsa-miR-218-1-3p, hsa-miR-371b-5p, hsa-miR-6790-3p, hsa-let-7i-5p, hsa-miR-3934-5p, hsa-miR-150-5p, hsa-miR-6821-3p, hsa-miR-212-5p, hsa-miR-764, hsa-miR-371a-5p, hsa-miR-186-3p, hsa-miR-520g-3p, hsa-miR-4454, hsa-miR-616-5p, hsa-miR-21-5p,
hsa-miR-124-3p, hsa-miR-373-5p, hsa-miR-125a-3p, hsa-miR-26a-5p, hsa-miR-372-5p, hsa-miR-6744-3p, hsa-miR-335-5p, hsa-miR-6778-3p
